# KLF12 (KLF transcription factor 12)

Organism: Homo sapiens
Source: ChEA3 tissue library, fibroblast
Content: genes co-expressed with the factor in samples of this tissue

Co-expressed genes (300):
BLTP1, AFF4, AKAP11, BIRC6, WDFY3, HECTD1, SCAF8, XPR1, FAT4, APC, SPTBN1, MYO1B, RC3H2, MED13, RANBP2, CLTC, DICER1, NCKAP1, CAPRIN1, FAT1, DST, CEP170, SYNE1, SECISBP2L, PHF3,
RLIM, PSD3, MYCBP2, ARHGEF12, ROBO1, FEM1B, HERC1, KIDINS220, TAOK1, SESN3, TET2, BMPR2, CRYBG3, PICALM, BTBD1, PCNX1, TBC1D9, UTRN, RALGAPA1, LATS1, CLASP2, SACS, ASH1L, CEP85L, RLF,
SPTAN1, HIPK1, DDX6, PJA2, SCYL2, HIPK3, NBAS, SPAG9, SLC8A1, RIMOC1, AP1G1, TMOD2, ZDBF2, BLTP3B, DOK6, UBR5, ITGAV, MON2, DYNC1H1, ARHGAP5, TRIP12, EFR3A, RALGAPB, CCSER2, SAMTOR,
KIF1B, BRAF, HIVEP2, VCAN, EPC2, UBR3, NRIP1, TASOR2, KIF5B, NCAM2, BTAF1, SF3B1, MIA3, LNPEP, FAM168A, SPG11, PIK3R1, NREP, CAMSAP2, ANK2, ATP11B, DDR2, SETX, ANKRD17, MIB1,
EGLN1, ATRN, YWHAG, ZMYND11, APPBP2, TANC1, RORA, DDX17, PAFAH1B1, SBF2, MTCL3, GUCY1A2, GASK1B, PANK3, CSRNP3, ATG2B, STRN, ZHX1, TSEN15P2, NCOA1, COL5A2, DMXL1, TTC3, CTNNB1, VPS13D,
ZFYVE9, NR1D2, RAD23B, ZFR, SPIRE1, HCFC2, HIF1A, MYO5A, DIP2B, GPRIN3, ZNF664, PEG10, PIP4K2B, EPS15, BCL2L1, PRKG1, ACAP2, TNKS2, IGF1, TSPYL4, SMAD5, ACBD3, COX5BP2, CAND1, ASB9P1,
GRM5, RBL2, TNKS, SMCHD1, NOTCH2, FOXO3, NRSN1, APPL1, MATR3, RABEP1, DUSP8, CDK6, USP24, CSDE1, LIN7A, GBF1, RARB, PPP4R2, CHD8, CILK1, DNAJC13, FBXW11, LAMA4, MAN1A2, SBF1,
HEATR5B, RBFOX2, RNF11, CEP350, SETD7, TCF20, ZNF609, FBXL3, ZMYM4, CEP120, GPC6, ZBTB10, TTBK1, AFTPH, TOP2B, NRXN2, TMEM65, RNF169, TRAPPC8, CERS6, EIF4G2, HLF, DYRK2, ARHGAP21, TRPS1,
UBR1, FOXK1, KIF5C, CLIC4, MPDZ, MIER3, YTHDF3, ITPR1, SNAP25, AHR, COL25A1, RIC1, HECTD4, KARS1P2, ZC3H11A, SNAP91, SCRN1, UGGT1, DCLK1, KDM5C, ATP9A, VPS13C, ATF7IP, SMIM13, ZFP91,
TRIM9, PDE3A, NF1, AGTR1, CRY2, RELCH, CPE, EXOC4, KMT2C, CLASP1, TEAD1, PCM1, MTOR, COPA, CAMK4, EDNRA, PPM1L, SEC23A, TBC1D4, WAC, SLC23A2, UBQLN1, SENP6, KBTBD11, ZC3H6,
DOCK7, HMCN1, BIVM-ERCC5, NCOA2, ADGRB3, VPS13B, EIF4G3, PRICKLE2, PRKACB, AC097463.1, GOPC, MGA, PCSK1N, C5orf24, CHST11, FBXL21P, RUFY3, ZBTB4, ABHD2, DUSP26, CFAP97, CDR1, LPGAT1, MAP4K5, RB1CC1,
ARHGAP20, LRBA, JAK2, PLOD2, TBCEL, ARHGAP12, ARHGAP35, TAB2, IARS1, SP3, BRSK1, FNDC3B, CCDC6, HUWE1, FAT3, SEMA6D, UBE3C, CDC50A, YTHDC1, LRCH2, KIF13B, RRM2B, SLC39A6, REPS1, FAM168B
